Relations of Homo sapiens MPRIP in MSigDB transcription factor motif sets, through Pathway Commons

MPRIP has its expression controlled by ESRRA; HNF1A; HNF4A; JUN; LEF1; MYB; MYOD1; PAX4; PGR; REPIN1; RORA; SF1.